PF4 (Homo sapiens): relations recorded in curated interaction databases

PF4 interacts with APOH (IntAct) [PMID 19805618]; BLZF1 (BioGRID) [PMID 33961781]; CCL11 (IntAct/BioGRID) [PMID 28381538]; CCL13 (IntAct/BioGRID) [PMID 28381538]; CCL17 (IntAct) [PMID 28381538]; CCL2 (IntAct/BioGRID) [PMID 28381538]; CCL20 (IntAct/BioGRID) [PMID 28381538]; CCL21 (IntAct/BioGRID) [PMID 28381538]; CCL25 (IntAct/BioGRID) [PMID 28381538]; CCL26 (IntAct/BioGRID) [PMID 28381538]; CCL28 (IntAct/BioGRID) [PMID 28381538]; CCL5 (IntAct/BioGRID/HPRD) [PMID 15459010, 28381538]; CXCL10 (IntAct/BioGRID) [PMID 28381538]; CXCL11 (IntAct/BioGRID) [PMID 28381538]; CXCL12 (IntAct/BioGRID) [PMID 10233851, 28381538]; CXCL14 (IntAct/BioGRID) [PMID 28381538]; CXCL17 (IntAct/BioGRID) [PMID 28381538]; CXCL2 (IntAct/BioGRID) [PMID 28381538]; CXCL6 (IntAct/BioGRID) [PMID 28381538]; CXCL8 (IntAct/BioGRID/HPRD) [PMID 15531763, 28381538]; CXCL9 (IntAct/BioGRID) [PMID 28381538]; CXCR3 (BioGRID/HPRD) [PMID 12782716]; FGF2 (HPRD) [PMID 9558385]; LDLR (BioGRID/HPRD) [PMID 11986215]; MOCS1 (BioGRID) [PMID 33961781].
PF4 interacts with PLEK (IntAct) [PMID 19722192]; PROC (BioGRID/HPRD) [PMID 9395524]; SDC2 (HPRD) [PMID 7524669]; SRGN (HPRD) [PMID 8613703]; THBD (BioGRID/HPRD) [PMID 9395524]; TNFAIP6 (IntAct) [PMID 27044744]; VCAN (BioGRID) [PMID 11083865]; XCL1 (IntAct/BioGRID) [PMID 28381538]; XCL2 (IntAct/BioGRID) [PMID 28381538].